# catalytic complex

Organism: Mus musculus
Source: Gene Ontology annotations
Aspect: cellular component
Further genes annotated only to more specific terms: 1927
Evidence codes: IEA electronic annotation; IMP mutant phenotype; ISO sequence orthology; ISS sequence or structural similarity

A protein complex which is capable of catalytic activity.

Genes annotated directly (5):
- Ext1 (exostosin glycosyltransferase 1): is active in, ISS; IEA; ISO
- Ext2 (exostosin glycosyltransferase 2): is active in, ISS; IEA; ISO
- P3h3 (prolyl 3-hydroxylase 3): part of, IMP PMID:27119146
- P3h4 (prolyl 3-hydroxylase family member 4 (non-enzymatic)): part of, IMP PMID:27119146
- Plod1 (procollagen-lysine, 2-oxoglutarate 5-dioxygenase 1): part of, IMP PMID:27119146

Genes annotated directly: part of, IEA; ISO (25):
- Calm1 (calmodulin 1)
- Calm2 (calmodulin 2)
- Phf2 (PHD finger protein 2)
- Neu2 (neuraminidase 2)
- Decr1 (2,4-dienoyl CoA reductase 1, mitochondrial)
- Qprt (quinolinate phosphoribosyltransferase)
- Pccb (propionyl Coenzyme A carboxylase, beta polypeptide)
- Calm3 (calmodulin 3)
- Rxylt1 (ribitol xylosyltransferase 1)
- Grhpr (glyoxylate reductase/hydroxypyruvate reductase)
- Suclg1 (succinate-CoA ligase, GDP-forming, alpha subunit)
- Pcca (propionyl-Coenzyme A carboxylase, alpha polypeptide)
- Lpl (lipoprotein lipase)
- Trnt1 (tRNA nucleotidyl transferase, CCA-adding, 1)
- Uxs1 (UDP-glucuronate decarboxylase 1)
- Gys1 (glycogen synthase 1, muscle)
- Trmt10c (tRNA methyltransferase 10C, mitochondrial RNase P subunit)
- Sucla2 (succinate-Coenzyme A ligase, ADP-forming, beta subunit)
- Arid5b (AT-rich interaction domain 5B)
- Rtcb (RNA 2',3'-cyclic phosphate and 5'-OH ligase)
- Gyg1 (glycogenin 1)
- Fktn (fukutin)
- Dnmt3a (DNA methyltransferase 3A)
- Dnmt3l (DNA methyltransferase 3-like)
- Ppcs (phosphopantothenoylcysteine synthetase)

Genes annotated directly: part of, IEA (4):
- Mta1 (metastasis associated 1)
- Mta2 (metastasis-associated gene family, member 2)
- Plaa (phospholipase A2, activating protein)
- Rnf168 (ring finger protein 168)

Genes annotated directly: part of, ISO (17):
- Dnmt3b (DNA methyltransferase 3B)
- Fkrp (fukutin related protein)
- Gpihbp1 (GPI-anchored HDL-binding protein 1)
- Hsd17b10 (hydroxysteroid (17-beta) dehydrogenase 10)
- Pank1 (pantothenate kinase 1)
- Scly (selenocysteine lyase)
- Ugt1a1 (UDP glucuronosyltransferase 1 family, polypeptide A1)
- Ugt1a7c (UDP glucuronosyltransferase 1 family, polypeptide A7C)
- Ugt1a8 (UDP glucuronosyltransferase 1 family, polypeptide A8)
- Ugt1a9 (UDP glucuronosyltransferase 1 family, polypeptide A9)
- Ugt2b1 (UDP glucuronosyltransferase 2 family, polypeptide B1)
- Ugt2b35 (UDP glucuronosyltransferase 2 family, polypeptide B35)
- Ugt2b36 (UDP glucuronosyltransferase 2 family, polypeptide B36)
- Ugt2b37 (UDP glucuronosyltransferase 2 family, polypeptide B37)
- Ugt2b38 (UDP glucuronosyltransferase 2 family, polypeptide B38)
- Ugt2b5 (UDP glucuronosyltransferase 2 family, polypeptide B5)
- Zbtb8os (zinc finger and BTB domain containing 8 opposite strand)

Identifier: GO:1902494
Synonyms: enzyme complex
Parent terms: is a protein-containing complex
Child terms with annotated genes: phosphopyruvate hydratase complex (4); histone deacetylase complex (85); classical-complement-pathway C3/C5 convertase complex (4); telomerase holoenzyme complex (22); fatty acid synthase complex (1); proteasome core complex (19); calcium- and calmodulin-dependent protein kinase complex (5); guanylate cyclase complex, soluble (3); 1-alkyl-2-acetylglycerophosphocholine esterase complex (3); phenylalanine-tRNA ligase complex (2); DNA topoisomerase type II (double strand cut, ATP-hydrolyzing) complex (3); endopeptidase Clp complex (2); aminoacyl-tRNA synthetase multienzyme complex (12); glutamate-cysteine ligase complex (2); dynein complex (55); beta-catenin destruction complex (13); glutamyl-tRNA(Gln) amidotransferase complex (3); Elg1 RFC-like complex (3); box H/ACA snoRNP complex (5); SUMO activating enzyme complex (2); ribonuclease H2 complex (3); DNA helicase complex (5); elongator holoenzyme complex (6); tricarboxylic acid cycle heteromeric enzyme complex (13); proton-transporting ATP synthase complex (20); mRNA editing complex (5); tRNA-specific adenosine-34 deaminase complex (2); cytochrome complex (35); DNA ligase III-XRCC1 complex (1); gamma-secretase complex (8); catalytic step 1 spliceosome (73); catalytic step 2 spliceosome (116); phosphopantothenoylcysteine decarboxylase complex (1); tRNA-splicing ligase complex (8); ripoptosome (6); ubiquinone biosynthesis complex (6); nonsense-mediated decay complex (2); glucosidase complex (2); phosphatase complex (60); ATPase complex (144); heparanase complex (1); methylcrotonoyl-CoA carboxylase complex (2); endonuclease complex (67); exoribonuclease complex (24); GTPase complex (45); peptidase complex (153); beta-N-acetylhexosaminidase complex (2); oxidoreductase complex (145); transferase complex (1014); DNA repair complex (27)
